cataract 5 multiple types
Danio rerio, Alliance of Genome Resources disease annotations

A cataract that has material basis in heterozygous mutation in the gene that encodes heat-shock transcription factor-4 (HSF4) on chromosome 16q22.

Identifier: DOID:0110255
Synonyms: CAM; Cataract, Marner Type; CTM; CTRCT5; early onset cataract; HSF4-RELATED DISORDER
Parent terms: is a autosomal dominant disease; is a cataract
Evidence codes: IEA electronic annotation

Associated genes (1):
- hsf4 (heat shock transcription factor 4): implicated via orthology, IEA based on HSF4 (Hsa), Hsf4 (Mmu)
